# circadian sleep/wake cycle process

Organism: Canis lupus familiaris
Source: Gene Ontology annotations
Aspect: biological process
Evidence codes: IEA electronic annotation

A behavioral process involved in the cycle from wakefulness through an orderly succession of sleep states and stages that occurs on an approximately 24 hour rhythm.

Genes annotated directly (1):
- HCRTR2 (hypocretin receptor 2): involved in, IEA

Further genes annotated to more specific terms (1):
PLN

Identifier: GO:0022410
Parent terms: is a circadian behavior; part of circadian sleep/wake cycle
Child terms with annotated genes: circadian sleep/wake cycle, sleep (1)
